microRNA set: Gap-filling DNA repair synthesis and ligation in TC-NER
Species: Homo sapiens
Database: miEAA, miRPathDB Reactome mature

microRNAs (4):
- hsa-miR-149-5p
- hsa-miR-193b-3p
- hsa-miR-454-3p
- hsa-miR-615-3p
